Curated Gene Ontology annotations of one organism
Evidence codes: EXP inferred from experiment

extracellular region (cellular component, GO:0005576)
- P68521 (Disintegrin durissin): located in, EXP PMID:8419314

Organism: Crotalus durissus durissus
